Organism: Mus musculus
Source: Gene Ontology annotations
Aspect: biological process
Evidence codes: IBA biological aspect of ancestor; IDA direct assay; IEA electronic annotation; IMP mutant phenotype; ISO sequence orthology; ISS sequence or structural similarity

Genes annotated directly (8):
- Kif18a (kinesin family member 18A): involved in, ISS; IBA; IEA; ISO
- Kif18b (kinesin family member 18B): involved in, IBA; IEA; ISO
- Kif24 (kinesin family member 24): involved in, ISS; IBA; IEA; ISO
- Kif2b (kinesin family member 2B): involved in, ISS; IEA; ISO
- Nckap5l (NCK-associated protein 5-like): involved in, ISS; IBA; IEA; ISO
- Nedd1 (neural precursor cell expressed, developmentally down-regulated gene 1): acts upstream of or within, ISO PMID:18207742
- Smn1 (survival motor neuron 1): acts upstream of or within, IMP PMID:20176735
- Stmn1 (stathmin 1): acts upstream of or within, ISO | involved in, IBA; ISO

Genes annotated directly: involved in, ISO (6):
Kif2c, Rhoa, Ccn2, Sgk1, Htt, Arhgef1

Genes annotated directly: involved in, IBA (6):
Stmn2 Nckap5 Katnb1 Stmn4 Stmnd1 Stmn3

Shown not to apply (1):
- Kif14 (kinesin family member 14): involved in, IDA PMID:24949858

Further genes annotated to more specific terms (2):
- Ccsap (centriole, cilia and spindle associated protein)
- Kif19a (kinesin family member 19A)

GO term: microtubule depolymerization
The removal of tubulin heterodimers from one or both ends of a microtubule.
Identifier: GO:0007019
Synonyms: microtubule disassembly; microtubule shortening
Parent terms: is a microtubule polymerization or depolymerization; is a protein depolymerization; is a supramolecular fiber organization
Child terms with annotated genes: cytoplasmic microtubule depolymerization (1); plus-end specific microtubule depolymerization (1); mitotic spindle microtubule depolymerization (1)
